Organism: Homo sapiens
Source: Harmonizome dataset DisGeNET Gene-Disease Associations
Set type: disease
Association: gene-disease associations curated from genetic association studies
Measurement: genetic association by data aggregation from genome-wide association and other genetic association studies

Genes (7):
- ABCA3 (ATP binding cassette subfamily A member 3)
- CEL (carboxyl ester lipase)
- NKX2-1 (NK2 homeobox 1)
- PARP9 (poly(ADP-ribose) polymerase family member 9)
- SFTPC (surfactant protein C)
- SLC27A5 (solute carrier family 27 member 5)
- TTF1 (transcription termination factor 1)

Gene set: Neuroendocrine Cell Hyperplasia Of Infancy
Link: https://www.disgenet.org/browser/0/1/0/C3161105
